Gene list: SIN3A H1-hESC hg19
Species: Homo sapiens
Database: Enrichr library ENCODE TF ChIP-seq 2015
Set type: target genes near binding peaks of a transcription factor in ChIP experiments
Resource: http://genome.ucsc.edu/ENCODE/downloads.html

Genes (2872):
AADAT, AAGAB, AARSD1, AASDHPPT, ABAT, ABCA17P, ABCC3, ABCC5, ABCF2, ABCG2, ABHD17B, ABITRAM, ABT1, ACAD11, ACADS, ACE, ACIN1, ACLY, ACO1, ACO2, ACOT4, ACOT8, ACOX1, ACRBP, ACSF3,
ACTL6B, ACTN2, ACTR1A, ACTR2, ACVR1B, ACY1, ADAM17, ADAM23, ADAM9, ADAMTS12, ADAMTS17, ADAMTS5, ADAMTSL1, ADAT2, ADCK5, ADGB, ADHFE1, ADK, ADPGK, AFF4, AFG2A, AGO3, AGPAT4, AHI1, AHI1-DT,
AHSA1, AHSA2P, AIFM1, AKAP11, AKAP5, AKAP7, AKIRIN2, AKR1E2, AKR7A2, ALAD, ALDH1L1, ALDOA, ALG3, ALG9, ALKAL1, ALKBH1, ALS2, AMDHD2, AMOT, AMZ2, AMZ2P1, ANAPC10, ANAPC13, ANAPC7, ANK2,
ANKMY2, ANKRA2, ANKRD1, ANKRD10, ANKRD13A, ANKRD26, ANKRD37, ANKRD63, ANKS3, ANKZF1, ANO3, ANO7, ANO9, AOX1, AP2A2, AP3B1, AP3M2, AP3S1, AP4B1, AP4E1, AP5M1, AP5S1, AP5Z1, APCDD1L, APIP,
APLN, APOBEC3B, APOC1, APOLD1, ARAP1, ARAP2, AREL1, ARF3, ARF4, ARFIP1, ARFIP2, ARHGAP12, ARHGAP33, ARHGEF19, ARHGEF40, ARID4A, ARL13B, ARL16, ARL2BP, ARL3, ARL5B, ARL6, ARMC1, ARMC10, ARMC2,
ARMC3, ARNT2, ARPC5, ARRDC2, ARVCF, ASAH2B, ASB3, ASF1A, ASPHD2, ASTE1, ATF6, ATG101, ATG12, ATG14, ATG4C, ATG4D, ATL3, ATP12A, ATP13A1, ATP1A1-AS1, ATP5F1E, ATP5MK, ATP6V0B, ATP6V1C1, ATP6V1D,
ATP6V1E1, ATP6V1G1, ATRIP, ATRNL1, ATRX, AUNIP, AVPI1, AZIN1, B2M, B3GNT1, B4GALT7, B9D1, B9D2, BABAM2, BACE1, BAG4, BAIAP2L1, BATF2, BBOF1, BBS12, BBS4, BBS5, BCAS2, BCCIP, BCL2L2,
BCL2L2-PABPN1, BCL6B, BCRP2, BDH2, BDKRB2, BEND3, BET1, BET1L, BEX1, BIRC3, BIVM, BLOC1S3, BLVRA, BMP2K, BMPR2, BMS1P4, BOD1L1, BOK-AS1, BOLA3-DT, BORCS6, BORCS8, BORCS8-MEF2B, BPGM, BPNT1, BRCA1,
BRIX1, BSN, BTBD10, BTBD17, BUD23, BYSL, C11orf16, C11orf52, C11orf58, C11orf91, C15orf40, C16orf86, C16orf95, C18orf32, C19orf48P, C19orf53, C1orf159, C1orf54, C1orf74, C1orf87, C1QBP, C1QL2, C1QL4, C1QTNF6, C1S,
C22orf23, C2CD4A, C2CD5, C4orf36, C5orf58, C6orf118, C6orf52, C8orf48, C9orf72, C9orf78, CA4, CABCOCO1, CAD, CALB1, CALB2, CALCOCO1, CALCR, CALM1, CALM2, CAMK1, CAMK2G, CAMK2N1, CAMKMT, CANT1, CAP2,
CAPN10, CAPS2, CAPZA1, CARF, CARINH, CARS2, CARTPT, CASC15, CASP8AP2, CASTOR3P, CASZ1, CATIP, CBX3, CBX8, CC2D2A, CCDC107, CCDC110, CCDC12, CCDC120, CCDC121, CCDC126, CCDC138, CCDC15, CCDC170, CCDC178,
CCDC181, CCDC184, CCDC191, CCDC34, CCDC40, CCDC60, CCDC62, CCDC63, CCDC77, CCDC81, CCDC83, CCDC97, CCN2, CCND1, CCNE2, CCNT2, CCP110, CCT3, CCT4, CCT6A2P, CCT7, CD164L2, CD4, CD63, CD68,
CD82, CD99P1, CDC123, CDC14B, CDC23, CDC25C, CDC26, CDC37, CDC37L1, CDC42EP3, CDC6, CDCA2, CDCA4, CDCA5, CDH18, CDH2, CDH9, CDK1, CDK11A, CDK11B, CDK12, CDK2AP2, CDK4, CDK5, CDK5R2,
CDK5RAP3, CDK7, CDKL3, CDKN2B, CDKN2D, CDYL2, CEBPB, CEBPD, CELF5, CELF6, CEND1, CENPA, CENPH, CENPQ, CENPU, CENPW, CEP126, CEP135, CEP152, CEP192, CEP20, CEP290, CEP350, CEP43, CEP70,
CEP72, CERK, CES3, CFAP144, CFAP157, CFAP210, CFAP221, CFAP251, CFAP263, CFAP298, CFAP410, CFAP43, CFAP46, CFAP52, CFAP53, CFAP61, CFAP65, CFAP74, CFAP90, CFAP95, CHAC1, CHCHD1, CHCHD5, CHCHD6, CHD2,
CHLSN, CHM, CHMP1A, CHMP1B, CHPF, CHRNB2, CHSY1, CHTF8, CIAO2A, CIBAR2, CIDEA, CIMIP1, CIMIP5, CINP, CIRSR, CISH, CIT, CITED4, CKLF, CKLF-CMTM1, CKS2, CLCN7, CLHC1, CLK2, CLP1,
CLPSL2, CLPTM1L, CLPX, CLTC, CLTCL1, CLUHP3, CLVS2, CMC2, CMTM4, CMTM7, CMTM8, CNBP, CNKSR2, CNNM4, CNOT1, CNOT12, CNOT7, CNPY1, CNPY4, CNTN2, CNTNAP1, CNTNAP2, CNTNAP5, COA3, COA6,
COA7, COASY, COBLL1, COG2, COG4, COIL, COL1A2, COL22A1, COL2A1, COL5A3, COL6A2, COMMD3, COMMD3-BMI1, COMMD4, COMMD6, COMMD9, COPB1, COPB2, COPS2, COPS4, COPS7B, COPZ1, COQ10B, COQ4, COQ5,
COQ8A, CORO1C, CORO2A, COX10, COX16, COX17, COX7A2L, CPEB4, CPED1, CPLX3, CPNE4, CPNE5, CPSF1, CPSF2, CPT1A, CPTP, CPVL, CPXM1, CREB3L1, CREBL2, CREG1, CRMP1, CRYBB2P1, CRYL1, CSAD,
CSNK1D, CSNK1G1, CSRNP1, CSTF1, CSTPP1, CTAGE7P, CTDNEP1, CTH, CTNNAL1, CTNNB1, CTNNBIP1, CTNS, CTSL, CTU2, CUL9, CUTC, CUX1, CWC15, CWC25, CWF19L1, CWH43, CXCL1, CXCL3, CXXC4, CYB561A3,
CYB561D2, CYB5B, CYB5D1, CYB5R4, CYB5R5, CYLD, CYP46A1, CYP4V2, CYP7B1, CYSRT1, CYTL1, DACH1, DAW1, DAZAP2, DCAF11, DCAF16, DCAF5, DCAF6, DCC, DCDC1, DCPH1, DCTN3, DCTN5, DCTN6, DDIAS,
DDIT3, DDIT4L, DDX18, DDX19A, DDX21, DDX23, DDX31, DDX39B, DDX41, DDX42, DDX46, DDX49, DDX5, DDX50, DDX51, DDX59, DDX6, DDX60L, DECR2, DELE1, DENND1B, DENR, DEPP1, DERL3, DESI1,
DGAT1, DGCR2, DHCR7, DHDDS, DHH, DHODH, DHPS, DHRS1, DHRS3, DHX29, DHX35, DHX38, DHX40, DHX57, DHX8, DIDO1, DIPK1A, DISP1, DISP2, DIXDC1, DLEU1, DLEU7, DLGAP1-AS1, DMTF1, DMXL2,
DNAAF11, DNAAF9, DNAH12, DNAI2, DNAI3, DNAI7, DNAJA1, DNAJB11, DNAJB14, DNAJB2, DNAJC10, DNAJC13, DNAJC16, DNAJC17, DNAJC24, DNAJC25, DNAJC25-GNG10, DNAJC3, DNAJC30, DNAJC6, DNHD1, DNLZ, DNMT3A, DNTTIP2, DOCK10,
DPEP3, DPF3, DPH2, DPH3, DPP3, DPPA4, DPY30, DPYD, DRAM2, DRC10, DRC2, DRC7, DRD5, DROSHA, DSCAM, DSCAML1, DSEL, DSN1, DSTN, DTL, DTX1, DTYMK, DUS4L, DUSP1, DUSP12,
DUSP19, DYDC1, DYDC2, DYNC2H1, DYNC2I1, DYNC2I2, DYNLRB2, DYNLT2, DYNLT3, DYNLT5, DYRK2, DZANK1, DZIP3, E2F3, E2F8, EAF1, EAF2, EBF2, EBLN3P, ECE1, ECE2, ECEL1P2, EDC3, EDEM3, EDF1,
EDRF1, EEF1A2, EEF1AKMT2, EEF2K, EFCAB10, EFCAB13, EFCAB6, EFCAB7, EFHC1, EFL1, EFS, EGLN2, EHD3, EIF1AD, EIF1B, EIF2B2, EIF2B4, EIF2B5, EIF3B, EIF3D, EIF3I, EIF3J, EIF3K, EIF4E2, EIF4ENIF1,
EIF6, EIPR1, ELMO2, ELMOD3, ELOF1, ELOVL2, ELOVL6, ELP1, EMC1, EMC3, EMC4, EMC7, EME1, EME2, EMG1, EN1, ENDOV, ENKD1, ENO4, ENOPH1, ENPP4, ENTPD5, ENTR1, EP400P1, EPB41L4A,
EPC2, EPG5, EPHB2, EPHX2, EPN3, EPS8L1, EPSTI1, ERAL1, ERC1, ERCC1, ERCC6L2, ERG28, ERICH3, ERLIN1, ERMARD, ERN1, ERP29, ERP44, ESPL1, ETFB, ETFRF1, ETV2, ETV6, EXO1, EXOC2,
EXOC3, EXOC5, EXOSC1, EXOSC3, EXPH5, EYA2, FAAP100, FABP5P3, FADS3, FAHD1, FAM114A2, FAM13A, FAM174A, FAM181B, FAM185A, FAM201A, FAM204A, FAM219A, FAM227B, FAM3C, FAM50A, FAM76A, FAM86C1P, FAM86DP, FAM86HP,
FAN1, FANCF, FANK1, FARSB, FASN, FASTKD2, FASTKD4, FASTKD5, FAU, FBF1, FBLN7, FBXL13, FBXL17, FBXL19, FBXL6, FBXL8, FBXL9P, FBXO10, FBXO15, FBXO16, FBXO34, FBXO36, FBXO4, FBXO43, FBXO44,
FBXO45, FBXO48, FBXW2, FBXW8, FBXW9, FCF1, FCHO2, FEN1, FER1L5, FEV, FGD6, FGF12, FGF14-IT1, FGF19, FIGN, FKBP14, FKBP15, FKBP1A, FKBP1A-SDCBP2, FKBP8, FKBPL, FKTN, FLAD1, FLCN, FLJ33065,
FLJ43390, FLT1, FLT3LG, FNBP4, FOS, FOSL1, FOXB1, FOXD3, FOXJ1, FOXL2NB, FOXO3, FOXP1, FOXRED2, FPGT, FPGT-TNNI3K, FREM2, FREM3, FRG1, FRMPD1, FRMPD4, FSAF1, FSD1, FSIP1, FTCDNL1, FTO,
FUBP1, FUNDC1, FUT9, FUZ, FXYD6-FXYD2, FYRD1, G6PC3, GABPB1-IT1, GABRB2, GAD2, GADD45G, GAK, GALK2, GALNS, GALNT5, GALNT9, GAR1, GART, GAS1, GAS7, GATAD2A, GATB, GATC, GATD3, GBA1,
GBA2, GBF1, GCDH, GCHFR, GCM2, GCN1, GCNT2, GCOM1, GEM, GET3, GFM2, GFOD2, GGCX, GGH, GGT7, GINM1, GJB2, GLB1L, GLI3, GLI4, GLMN, GLMP, GLOD4, GLRA1, GLRA3,
GMDS, GMEB2, GMPPB, GNAI3, GNAL, GNAO1-AS1, GNAS-AS1, GNL3, GNPAT, GNPTAB, GNPTG, GNRHR2, GNS, GOLGA1, GOLGA5, GOLGA7B, GOLIM4, GOLM2, GOLPH3L, GOLT1A, GOLT1B, GON7, GORASP1, GOSR1, GPAA1,
GPAM, GPATCH11, GPATCH2, GPATCH4, GPC2, GPD1, GPHA2, GPR139, GPR162, GPR173, GPR20, GPR4, GPR61, GPR75, GPR75-ASB3, GPR83, GPRASP3, GPRC5A, GPS2, GPT2, GPX8, GRB14, GRHPR, GRIA1, GRIK4,
GRIN2A, GRINA, GRK3, GRK6, GRM7, GRN, GRPEL2, GSTCD, GSTM1, GSTM4, GSTO2, GSX2, GTF2H1, GTF2I, GTF3C5, GTPBP10, GUCD1, GUCY1A1, GUCY1B1, GUF1, GUSB, GUSBP1, GXYLT2, GYG2, GYS1,
H1-1, H2AC13, H2AC17, H2BC10, H2BC4, H2BC6, H2BC8, H2BC9, H3C12, H3C13, H3C2, H4C1, H4C13, H4C3, H4C4, H4C5, H4C6, HACL1, HADHA, HADHB, HAGH, HARS1, HARS2, HBP1, HCN1,
HDAC10, HDGFL3, HEATR1, HEATR5B, HEBP2, HECTD2, HECTD3, HELQ, HES1, HEXA-AS1, HEXIM2, HGS, HIF3A, HIGD2A, HIGD2B, HIPK1, HIRA, HJURP, HLCS, HLF, HMGCR, HMGN4, HMMR, HMOX1, HMSD,
HNRNPA1L2, HNRNPAB, HNRNPH2, HNRNPLL, HNRNPUL1, HOATZ, HORMAD2, HPDL, HPS4, HSBP1L1, HSD17B11, HSD17B14, HSF1, HSP90AB1, HSP90B1, HSPA13, HSPA14, HSPA1L, HSPA2, HSPB8, HSPE1, HSPE1-MOB4, HSPH1, HYCC2, HYDIN,
HYI, HYKK, IARS1, ICE1, ICE2, ID2, IDE, IDH3G, IFI27L2, IFI30, IFITM2, IFITM3, IFT122, IFT172, IFT20, IFT22, IFT27, IFT38, IFT56, IFT88, IGF1R, IGHMBP2, IGSF22, IK, IKZF1,
IL10RA, IL10RB, IL11RA, IL13RA1, IL17C, IL17D, IL5RA, ILK, IMMP1L, ING4, INKA1, INKA2, INO80B, INO80B-WBP1, INO80C, INPP4B, INPP5J, INSRR, INTS12, INTS15, INTS4, INTS8, INTU, IP6K3, IPPK,
IQGAP2, IRAK4, IRF1, IRF9, IRS4, ISY1, ISY1-RAB43, ISYNA1, ITFG1, ITGB1BP1, ITGB3BP, JARID2, JDP2, JOSD2, JRK, JUNB, KANK2, KANK3, KANSL3, KAT2A, KAT2B, KAT5, KAT7, KATNAL2, KBTBD6,
KBTBD7, KCMF1, KCNA3, KCNA4, KCNA5, KCNAB2, KCNE5, KCNH6, KCNMA1, KCNN2, KCNS2, KCTD13, KCTD21, KHDRBS1, KHK, KIAA0319L, KIAA0408, KIAA0586, KIAA0825, KIAA1143, KIAA1217, KIAA1586, KIAA2013, KIF12, KIF15,
KIF17, KIF18B, KIF20B, KIF24, KIF3B, KIF3C, KIF6, KIF9, KLC3, KLHDC10, KLHDC3, KLHDC7A, KLHDC9, KLHL17, KLHL18, KLHL22, KMT5A, KMT5B, KNOP1, KRABD4, KRAS, KRIT1, KRR1, KRT18, KRT8,
KY, KYAT3, L2HGDH, LAMP1, LARP1, LARP7, LARS1, LARS2, LAYN, LCMT2, LCN10, LCORL, LDHC, LDHD, LEPR, LETM1, LETM2, LETMD1, LGALS3BP, LGALSL, LHFPL4, LHFPL5, LIAS, LIMA1, LIMD2,
LIN28A, LINC00473, LINC00526, LINC00685, LINC00954, LINC01530, LINS1, LIX1L, LMLN, LMNB2, LNP1, LNPEP, LNX1, LOC100127983, LOC100128338, LOC100128682, LOC100130581, LOC100130855, LOC100130992, LOC100131067, LOC100131347, LOC100131366, LOC100132273, LOC100132356, LOC100133957,
LOC100134713, LOC100271722, LOC100271836, LOC100272217, LOC100286979, LOC100287036, LOC100287765, LOC100288428, LOC100288524, LOC100288974, LOC100289341, LOC100289361, LOC100289495, LOC100293516, LOC100294362, LOC100499227, LOC100505549, LOC100505715, LOC100506599, LOC100506668, LOC100506713, LOC100506930, LOC100506994, LOC100507003, LOC100507156,
LOC100507217, LOC100507246, LOC100507266, LOC100507501, LOC100507564, LOC147804, LOC149134, LOC153469, LOC200726, LOC220729, LOC221442, LOC255480, LOC255512, LOC283194, LOC283481, LOC284751, LOC285484, LOC285547, LOC338651, LOC389033, LOC400657, LOC400752, LOC400891, LOC401397, LOC402160,
LOC440600, LOC440944, LOC494558, LOC641298, LOC643037, LOC645513, LOC646626, LOC647979, LOC648809, LOC727710, LOC728024, LOC728613, LOC728739, LOC729013, LOC729156, LOC729234, LOC729668, LOC730091, LOC730101, LOC730227, LOC730668, LOC80054, LOC91149, LOC92249, LONP2,
LRBA, LRGUK, LRP12, LRPAP1, LRRC1, LRRC36, LRRC40, LRRC42, LRRC46, LRRC8A, LRRC8B, LRRIQ1, LRRN1, LRRTM3, LSAMP, LSM1, LTAP1, LTV1, LUZP2, LYAR, LYRM7, LYSMD1, LYSMD3, LYST, LZTFL1,
M6PR, MAB21L4, MACC1, MAD2L1BP, MAEA, MAFA, MAGEL2, MAGIX, MAGOH, MAGOHB, MALL, MAN2B1, MANEAL, MAP2, MAP2K2, MAP2K3, MAP2K5, MAP2K7, MAP3K11, MAP3K14, MAP4K2, MAP4K3, MAP7, MAPDA, MAPKAPK3,
MARCHF10, MARCHF8, MARCKSL1, MAST1, MATCAP1, MATCAP2, MAU2, MBD5, MBLAC2, MBP, MBTPS1, MCCC2, MCF2L, MCM4, MCM7, MCM8, MCOLN1, MCTS2, MDH1, MDH2, ME1, MEAK7, MECOM, MED1, MED10,
MED13, MED16, MED18, MED23, MED28, MED8, MED9, MEGF11, MEGF8, MET, METAP2, METTL1, METTL13, METTL25, METTL2A, METTL3, METTL4, METTL6, MEX3A, MFAP3, MFSD1, MFSD12, MFSD6, MFSD6L, MGAT2,
MGC16703, MIB2, MICAL3, MICOS10, MICOS10-NBL1, MIMS1, MINDY4, MIOS, MIR1181, MIR124-1, MIR1470, MIR149, MIR1539, MIR210HG, MIR2110, MIR2277, MIR2861, MIR302C, MIR3175, MIR3652, MIR3665, MIR4281, MIR4497, MIR4519, MIR4651,
MIR4683, MIR4710, MIR4785, MIR4792, MIR718, MISO1, MITF, MKKS, MLEC, MLF1, MLNR, MMP17, MMP19, MMS22L, MMUT, MNX1-AS1, MOAP1, MOCS3, MOGAT1, MOK, MON2, MORN2, MORN5, MOSMO, MOSPD2,
MPHOSPH10, MRE11, MRGBP, MRM1, MRM3, MRPL12, MRPL20, MRPL21, MRPL27, MRPL32, MRPL37, MRPL43, MRPL44, MRPL49, MRPL50, MRPS10, MRPS16, MRPS18C, MRPS21, MRPS23, MRPS27, MRPS7, MRTFA, MRTFB, MRTO4,
MSANTD3, MSX1, MSX2, MT1F, MT1IP, MTAP, MTCH1, MTCL3, MTERF1, MTERF2, MTERF4, MTFR2, MTG2, MTHFR, MTHFSD, MTIF3, MTMR10, MTOR, MTREX, MTRF1, MTRF1L, MTUS1, MUM1, MVK, MXD1,
MXI1, MYADM, MYCBP, MYCN, MYCNOS, MYH9, MYL12B, MYNN, MYO15B, MYO18A, MYO1D, MYO6, MYOF, MYORG, MYZAP, N4BP2, NAA10, NAA38, NAA40, NABP2, NACC2, NAGPA, NAPA, NAPRT, NARF,
NARS1, NARS2, NAT10, NAT9, NAXE, NBAS, NBEAL1, NBPF3, NBR2, NCAM1, NCAM2, NCAN, NCAPD3, NCAPG, NCDN, NCKIPSD, NCLN, NCSTN, NDC80, NDRG1, NDUFA1, NDUFA10, NDUFA13, NDUFA2, NDUFA3,
NDUFA6, NDUFA9, NDUFAF1, NDUFB10, NDUFB11, NDUFB3, NDUFB5, NDUFS7, NDUFS8, NDUFV1, NDUFV3, NECAB1, NEDD4, NEFM, NEK10, NEK2, NEMF, NEMP1, NEO1, NEURL2, NEURL3, NEUROD4, NFASC, NFATC2, NFIA,
NFKB2, NFKBIB, NFKBIZ, NFS1, NGDN, NHLRC2, NHLRC3, NHLRC4, NIF3L1, NIPAL1, NIPSNAP3B, NKAPD1, NKIRAS1, NKIRAS2, NME1, NME1-NME2, NME5, NMUR1, NOC4L, NOD1, NOL6, NOL8, NOP10, NOP14, NOP53,
NOP58, NOP9, NOTCH2NLA, NPAS4, NPC1, NPDC1, NPM3, NQO1, NR1H2, NR2E1, NR4A1, NRIP2, NRN1L, NRSN1, NRTN, NSA2, NSD1, NSDHL, NSG2, NSL1, NSUN3, NSUN6, NTAN1, NTHL1, NTN3,
NTRK2, NUB1, NUBPL, NUDCD1, NUDT14, NUDT21, NUDT6, NUF2, NUFIP1, NUMA1, NUP155, NUP54, NVL, NXF1, NXN, NXT1, OAT, OAZ1, OCA2, OCIAD2, OCRL, OFD1, OGDH, OGG1, OLFML2B,
OLIG1, OPHN1, OPLAH, ORC3, OSBPL2, OSBPL5, OSBPL7, OSCP1, OSMR, OSR1, OTOP3, OTUB2, OTULIN, OXSM, OXSR1, P3H4, P4HB, PACRGL, PACSIN1, PAF1, PAG1, PAICS, PAIP2, PAK1IP1, PALB2,
PALM2AKAP2, PALM3, PALS1, PAN2, PAQR3, PARD3, PARD6B, PARL, PARP10, PARPBP, PARS2, PATL1, PAX6, PAXBP1, PBRM1, PCBD2, PCDH8, PCDH9, PCDHA12, PCDHA2, PCDHA4, PCDHB1, PCDHB2, PCDHGC4, PCGF1,
PCLO, PCOLCE, PCP4, PCSK7, PCYT1A, PDAP1, PDCD6, PDE12, PDE4DIP, PDHB, PDK1, PDK3, PDK4, PDSS1, PDSS2, PDX1, PDXP, PEF1, PER1, PES1, PET117, PEX11A, PEX13, PEX3, PEX5,
PEX5L, PFAS, PFDN1, PFDN5, PFKFB2, PGBD4, PGM2, PHAF1, PHAX, PHB1, PHB2, PHKA2, PHLDA3, PHOSPHO2, PHOSPHO2-KLHL23, PHRF1, PHTF1, PHTF2, PI4KA, PIBF1, PIDD1, PIERCE1, PIF1, PIGA, PIGC,
PIGG, PIGL, PIGQ, PIH1D2, PIK3C3, PIK3R1, PIK3R5, PIKFYVE, PILRB, PIMREG, PIN1, PIN4, PIP5K1A, PIP5K1B, PIPOX, PISD, PITX3, PKHD1L1, PKM, PLA2G6, PLBD1, PLCG1, PLCXD3, PLEKHA3, PLEKHB1,
PLEKHM2, PLIN5, PLK1, PLK3, PLLP, PLPP6, PLPP7, PLS1, PLXNA2, PLXNA3, PLXNC1, PMM2, PMPCA, PMVK, PNCK, PNO1, PNRC2, PODNL1, POGLUT2, POLA1, POLA2, POLB, POLD1, POLD3, POLD4,
POLG2, POLL, POLQ, POLR1B, POLR1C, POLR1F, POLR2E, POLR2F, POLR2J, POLR2J4, POLR2K, POLR3G, POLR3GL, POM121, POM121C, POMGNT2, POP1, POP4, POP5, POU3F2, POU4F1, POU4F3, PPARGC1A, PPARGC1B, PPCS,
PPDPF, PPFIBP1, PPFIBP2, PPHLN1, PPIB, PPM1F, PPP1R13B, PPP1R16B, PPP1R37, PPP1R3D, PPP2R3B, PPP3CA-DT, PPP3CB, PPP4R3B, PPWD1, PRDM1, PRDM10-DT, PRDM16, PRDM4, PRELID2, PRELID3A, PREPL, PREX1, PREX2, PRKAB1,
PRKAB2, PRKCH, PRKDC, PRKN, PROCR, PROSER2, PROX1, PRPF18, PRPF31, PRPF4, PRR14, PRR29, PRRX2, PRSS35, PRUNE2, PSENEN, PSMA2, PSMA5, PSMA8, PSMB1, PSMB3, PSMB4, PSMB7, PSMC4, PSMD13,
PSMD2, PSMD3, PSME3, PSMG1, PTGER1, PTGFR, PTGS1, PTH2R, PTPN13, PTPN5, PTPRG, PTPRJ, PTPRN2, PTPRR, PTRHD1, PUM3, PURA, PUS3, PUS7, PUSL1, PWP1, PXMP4, PYCR1, PYGB, PYGO1,
PYGO2, QARS, QPRT, QRFP, QRSL1, QTRT2, R3HCC1, R3HDM4, RAB24, RAB25, RAB27A, RAB31, RAB3A, RAB4B, RAB4B-EGLN2, RAB5B, RAB6B, RABEPK, RABGEF1, RABGGTA, RABGGTB, RABL2A, RABL2B, RAD1, RAD52,
RAD54B, RAD54L, RAD9A, RAET1G, RAET1K, RALGDS, RAMAC, RAN, RANBP10, RANBP9, RAP1GDS1, RAP2B, RAPGEF3, RAPGEF6, RARB, RARS2, RASA1, RASGRF2, RASGRP1, RASL12, RB1CC1, RBBP5, RBBP8NL, RBCK1, RBKS,
RBM10, RBM18, RBM23, RBM26-AS1, RBM27, RBM33, RBM34, RBM45, RBM7, RBMX2, RBMXL1, RBSN, RCBTB1, RCE1, RCHY1, RDH13, RECQL, RECQL5, RELA, RELL1, REPIN1, RETSAT, REV3L, REXO4, RFC1,
RFC3, RFK, RFNG, RFPL2, RFT1, RFTN2, RFX1, RFX2, RFXAP, RGMB, RGP1, RGS2, RGS22, RGS7BP, RGS9, RHBDL2, RHBG, RHOH, RHOV, RIC3, RIC8B, RIDA, RIMOC1, RIN1, RIN3,
RING1, RIOK1, RIOK2, RIT1, RMND5A, RNASEK, RNASEK-C17orf49, RNF113A, RNF135, RNF138P1, RNF141, RNF144A, RNF144B, RNF166, RNF20, RNF207, RNF215, RNF25, RNF32, RNF32-DT, RNF43, RNPS1, RNU11, ROMO1, ROPN1L,
ROR1, RPAIN, RPAP2, RPF2, RPIA, RPL10, RPL10A, RPL17, RPL17-C18orf32, RPL18, RPL19, RPL23AP7, RPL24, RPL26, RPL27, RPL30, RPL34, RPL35, RPL37, RPL38, RPL7L1, RPL8, RPN1, RPRD1B, RPRD2,
RPS16, RPS19BP1, RPS2, RPS25, RPS26, RPS5, RPS6KB2, RPS7, RPUSD1, RPUSD4, RRAGA, RRAGC, RRN3, RRP15, RRP7BP, RRP8, RRP9, RSAD1, RSBN1L, RSF1, RSL1D1, RSPH4A, RSPH9, RSPO2, RSPRY1,
RSRC1, RSRC2, RSU1, RTF2, RTL8B, RTTN, RUNDC1, RUNDC3A, RUNDC3B, RWDD1, RWDD2B, RYR3, S100A10, S100PBP, SACK1B, SACM1L, SALL1, SAMD12, SAMD14, SAMD5, SAP30, SARM1, SARNP, SASS6, SAXO2,
SAXO4, SBF2, SCAMP2, SCAND2P, SCAND3, SCARB2, SCD, SCG5, SCML2, SCN3B, SCN4B, SCN9A, SCNM1, SCNN1G, SCPEP1, SCRIB, SCRN3, SCRT2, SCUBE1, SDHAF4, SDHAP3, SDHC, SDHD, SEC11A, SEC14L1,
SEC14L2, SEC14L5, SEC23B, SEC24A, SEC24C, SEC31A, SELENBP1, SELENOI, SELENOM, SEMA3A, SEMA6A, SENP5, SERHL2, SERP1, SERP2, SERPINB1, SERPINE1, SERPINE2, SERTAD4-AS1, SESN1, SETDB1, SETDB2, SEZ6, SEZ6L, SF3B1,
SF3B2, SFRP2, SFXN4, SGF29, SGMS1, SGO2, SGSM1, SH2B3, SH3BP1, SH3TC2, SHARPIN, SHCBP1, SHISA5, SHISA6, SHQ1, SIDT2, SIK3, SIRAL1, SIRT2, SIRT5, SIT1, SKA3, SKIC3, SKIC8, SKP2,
SLAIN2, SLBP, SLC15A3, SLC15A4, SLC16A11, SLC16A12, SLC16A6, SLC17A5, SLC17A6, SLC19A1, SLC19A2, SLC19A3, SLC25A1, SLC25A11, SLC25A12, SLC25A19, SLC25A25, SLC25A34, SLC25A4, SLC25A40, SLC25A46, SLC25A53, SLC26A6, SLC27A4, SLC29A1,
SLC2A6, SLC30A1, SLC30A2, SLC30A6, SLC30A9, SLC33A1, SLC34A2, SLC35A2, SLC35A3, SLC35B1, SLC35B3, SLC38A10, SLC38A2, SLC38A7, SLC38A9, SLC39A1, SLC39A6, SLC46A3, SLC52A2, SLC5A3, SLC5A6, SLC60A2, SLC71A1, SLC71A2, SLC7A3,
SLC8A2, SLC9A7, SLC9B1, SLF1, SLIT1, SLU7, SLX4, SLX4IP, SMAD9, SMAGP, SMARCC2, SMG9, SMIM13, SMIM20, SMIM43, SMOC1, SMPD3, SMPDL3B, SMUG1, SMURF2, SMYD2, SMYD4, SNAP91, SNAPC2, SNAPC5,
SNCB, SND1, SNF8, SNHG10, SNHG20, SNHG29, SNHG5, SNORA17A, SNORA21, SNORA57, SNORD25, SNORD55, SNORD74, SNORD82, SNORD89, SNRK, SNRNP200, SNRPB2, SNRPD1, SNRPF, SNX17, SOD3, SORT1, SOS2, SOWAHA,
SOWAHD, SOX2, SOX4, SOX9, SP2, SPA17, SPAG16, SPAG17, SPAG5, SPAG7, SPATA20, SPATA33, SPATS1, SPCS1, SPEF1, SPEF2, SPHK1, SPHK2, SPMIP4, SPNS1, SPOCD1, SPP1, SPRY1, SPRY3, SPRYD4,
SPRYD7, SPSB1, SPSB4, SPTSSA, SQOR, SREK1IP1, SRPK1, SRRD, SRRM3, SRRT, SRSF11, SSBP1, ST13, STAG3L4, STAM, STAP2, STARD4, STARD9, STAT1, STAT2, STAT5B, STEAP2, STEAP4, STIL, STIP1,
STK11IP, STK32A, STK36, STMN3, STMP1, STOML1, STOML2, STPG2, STRADB, STRBP, STRN, STT3A, STT3B, STX18, STX4, STX8, STXBP5L, SUDS3, SUFU, SUGT1, SUMF1, SUMO3, SUN1, SUOX, SUPT5H,
SUPV3L1, SUSD1, SVEP1, SVOP, SWI5, SWT1, SYN1, SYNGR1, SYNJ1, SYNJ2, SYP, SYT11, SYT13, SYT14, SYTL1, SYTL2, SYVN1, SZT2, TAC1, TACR3, TAF11, TAF12, TAF15, TAF1A, TAF2,
TAF3, TAF5, TAF8, TARS1, TARS2, TATDN1, TATDN3, TBC1D1, TBC1D19, TBC1D22A, TBC1D23, TBC1D25, TBK1, TBL3, TBX20, TBX3, TCEANC, TCF24, TCF7L2, TCN2, TDRD7, TEAD1, TEC, TECPR2, TECR,
TEDC1, TEF, TEFM, TEKT1, TELO2, TEN1, TEN1-CDK3, TENT4A, TEP1, TERT, TESC, TEX22, TEX261, TFAP2E, TFB1M, TFIP11, TGS1, THAP10, THAP12, THAP6, THAP7-AS1, THAP8, THEM6, THNSL1, THOC5,
THRAP3, TIAL1, TIFA, TIGAR, TIGD4, TIGD5, TIGD7, TIMM10, TIMM10B, TIMM21, TIMM22, TIMM44, TIMM8B, TIMMDC1, TINAGL1, TJAP1, TLE4, TLX1, TM9SF1, TMA7, TMC4, TMCC3, TMCO1, TMED8, TMEM107,
TMEM116, TMEM117, TMEM128, TMEM143, TMEM150A, TMEM161A, TMEM167A, TMEM169, TMEM175, TMEM179B, TMEM18, TMEM181, TMEM184A, TMEM185B, TMEM190, TMEM203, TMEM208, TMEM213, TMEM223, TMEM230, TMEM232, TMEM234, TMEM250, TMEM258, TMEM35B,
TMEM38B, TMEM39A, TMEM43, TMEM44, TMEM52, TMEM63C, TMEM67, TMEM69, TMEM72-AS1, TMEM82, TMEM8B, TMEM95, TMEM97, TMEM9B, TMTC2, TMTC3, TMUB2, TNFAIP1, TNFAIP8, TNFRSF25, TNFSF9, TNIP2, TOGARAM1, TOMM22, TOP3A,
TOP3B, TOPBP1, TOR1A, TOR1AIP2, TOX4, TP53, TP53INP1, TP53INP2, TP53TG1, TPCN1, TPH2, TPP2, TPPP3, TPR, TPRA1, TPRKB, TPT1, TRAF3, TRAFD1, TRAIP, TRAM1, TRAM2, TRANK1, TRAPPC11, TRAPPC13,
TRAPPC14, TRAPPC2L, TRAPPC3, TRAPPC4, TRAPPC8, TREX1, TRHDE, TRIAP1, TRIB1, TRIM14, TRIM25, TRIM46, TRIM52, TRIM54, TRIM56, TRIM59, TRIP11, TRIP4, TRMT1, TRMT10C, TRMT1L, TRMT44, TRMT6, TRMT61A, TRMT61B,
TRPA1, TSC1, TSC22D3, TSC22D4, TSEN15, TSEN34, TSFM, TSG101, TSGA10IP, TSLIG2, TSLIG3B, TSLIG3C, TSN, TSPAN33, TSPAN4, TSPAN5, TTBK2, TTC14, TTC21A, TTC21B, TTC22, TTC23, TTC23L, TTC27, TTC29,
TTC38, TTC41P, TTC8, TTC9B, TTC9C, TTF1, TTF2, TTK, TTLL13, TTLL5, TTLL6, TTPA, TUBA1C, TUBG1, TUBGCP6, TUFM, TUT4, TVP23B, TWSG1, TXN2, TXNRD2, TYK2, TYW3, TYW5, U2AF1L4,
U2SURP, UAP1L1, UBA52, UBA6-DT, UBAP1, UBAP2, UBAP2L, UBE2C, UBE2E1, UBE2G2, UBE2Q2P1, UBE2S, UBE2T, UBE4A, UBL7, UBOX5, UBP1, UBQLN1, UBR5, UBXN1, UBXN7, UCHL1, UFM1, UFSP2, UGDH,
UGGT1, UHRF2, ULK1, ULK4, UNC80, UQCC2, UQCC6, UQCRFS1, UQCRH, URM1, UROD, USE1, USP2, USP22, USP3, USP4, USP44, USP5, UTP15, UTP4, UTP6, VAC14, VAMP1, VAMP2, VAMP4,
VAPA, VCF1, VCL, VCPIP1, VCPKMT, VDR, VGF, VGLL3, VIRMA, VPS11, VPS26B, VPS26C, VPS33A, VPS37A, VPS37B, VPS50, VPS53, VPS72, VSIR, VSTM2A, VTA1, VTI1A, VTRNA1-3, VWA1, VWA3B,
VWA5B1, VWA8, WAPL, WASF3, WASHC2A, WASHC2C, WBP1L, WBP4, WDFY1, WDFY3, WDFY3-AS2, WDR1, WDR12, WDR17, WDR20, WDR25, WDR3, WDR31, WDR48, WDR5, WDR54, WDR55, WDR5B, WDR73, WDR75,
WDR81, WDR83, WDR83OS, WDR89, WDR93, WHRN, WIPF1, WIPF2, WIPF3, WLS, WNT2, WNT5A, WNT7B, WNT9B, WWC1, XAB2, XKR7, XPC, XPO1, XRCC1, XRN2, YBEY, YBX1, YES1, YIPF2,
YIPF3, YIPF6, YJU2, YME1L1, YPEL3, YWHAQ, ZBBX, ZBED10P, ZBED11, ZBED3, ZBED8L, ZBTB11, ZBTB18, ZBTB3, ZBTB4, ZBTB45, ZBTB49, ZBTB8B, ZC2HC1C, ZC3H10, ZC3H12A, ZC3H3, ZC3H7B, ZCCHC12, ZCCHC14,
ZCCHC18, ZCCHC8, ZCCHC9, ZCRB1, ZDHHC21, ZDHHC5, ZDHHC6, ZFAND2A, ZFAND4, ZFC3H1, ZFP36, ZFP42, ZFP82, ZFPL1, ZFR2, ZFYVE26, ZFYVE9, ZKSCAN4, ZKSCAN8, ZMPSTE24, ZMYND11, ZMYND19, ZNF132, ZNF134, ZNF143,
ZNF2, ZNF205, ZNF213, ZNF214, ZNF225, ZNF23, ZNF256, ZNF26, ZNF271P, ZNF280D, ZNF281, ZNF284, ZNF292, ZNF304, ZNF32, ZNF322, ZNF324, ZNF324B, ZNF35, ZNF362, ZNF365, ZNF382, ZNF394, ZNF395, ZNF398,
ZNF408, ZNF416, ZNF417, ZNF419, ZNF426, ZNF43, ZNF432, ZNF451, ZNF460, ZNF461, ZNF462, ZNF470, ZNF473, ZNF474, ZNF480, ZNF484, ZNF501, ZNF512B, ZNF519, ZNF526, ZNF527, ZNF544, ZNF546, ZNF551, ZNF563,
ZNF565, ZNF566, ZNF568, ZNF571, ZNF572, ZNF573, ZNF577, ZNF579, ZNF581, ZNF582, ZNF584, ZNF585A, ZNF585B, ZNF587, ZNF589, ZNF594, ZNF614, ZNF620, ZNF629, ZNF630, ZNF646, ZNF649, ZNF660, ZNF669, ZNF677,
ZNF684, ZNF687, ZNF696, ZNF701, ZNF709, ZNF71, ZNF746, ZNF749, ZNF75A, ZNF76, ZNF761, ZNF77, ZNF771, ZNF773, ZNF778, ZNF783, ZNF789, ZNF79, ZNF790, ZNF791, ZNF804B, ZNF805, ZNF808, ZNF815P, ZNF816,
ZNF816-ZNF321P, ZNF830, ZNF837, ZNF839, ZNF841, ZNF843, ZNF883, ZNF90, ZNG1C, ZNG1E, ZP3, ZPR1, ZSCAN16, ZSCAN2, ZSCAN20, ZSCAN23, ZSCAN25, ZSCAN30, ZSCAN32, ZSWIM2, ZSWIM3, ZZZ3
